microRNA family: miR-278-3p
Species: Drosophila melanogaster
Database: TargetScan Fly 7.2
Method: predicted from conserved seed matches in 3' UTRs; 8mer sites are usually the strongest, then 7mer-m8 and 7mer-A1

Predicted targets whose best site is 7mer-a1 (48):
Art7, Atg18a, baz, beat-VII, Ca-alpha1D, CARPB, CG10019, CG12609, CG15465, CG15611, CG17193, CG33981, CG3638, CG42404, CG43102, CG5890, chp, ClC-a, csw, Dsp1, Galk, kairos, LRR, mei-217, Mical,
msi, nmo, orion, para, Pde9, PGRP-LD, pHCl-2, PKD, Pmi, Prx4, Rack1, RasGAP1, REPTOR, sd, Seipin, sm, Spt20, stnA, ths, tinc, TTLL15, verm, Zasp66

Predicted targets whose best site is 7mer-m8 (13):
bora, bru2, CG10384, CG1622, CG34140, CG6324, Cog6, KP78a, lqf, Pde11, Rpp14a, wun2, zfh1

Predicted targets whose best site is 8mer (21):
lin-52 Bx CG6168 e(y)3 CG31191 CG32121 Ca-beta Ucp4A Caper fru Cpr49Ah gw Rgk2 CG46244 CG32651 Rab3 unc-45 Kdm4A CG42594 CG14506 dx
